apical plasma membrane (GO:0016324)
Rattus norvegicus, miEAA, GO Annotations indirect mature

microRNAs (25):
rno-miR-351-5p, rno-miR-25-3p, rno-miR-652-3p, rno-miR-92b-3p, rno-miR-34a-5p, rno-miR-133a-3p, rno-miR-21-5p, rno-miR-144-3p, rno-miR-125a-3p, rno-miR-26b-5p, rno-miR-132-3p, rno-miR-455-5p, rno-miR-125a-5p, rno-miR-30a-5p, rno-miR-494-3p, rno-miR-99a-5p, rno-miR-212-3p, rno-miR-21-3p, rno-miR-30e-5p, rno-miR-1-3p, rno-miR-216a-5p, rno-miR-200a-3p, rno-miR-26a-5p, rno-miR-151-5p, rno-miR-34a-3p
